GO term: regulation of cell cycle G1/S phase transition
Species: Homo sapiens
Database: Gene Ontology annotations
Description: Any signaling pathway that modulates the activity of a cell cycle cyclin-dependent protein kinase to modulate the switch from G1 phase to S phase of the cell cycle.
Identifier: GO:1902806
Parent terms: is a regulation of cell cycle phase transition
Regulates: regulates cell cycle G1/S phase transition
Child terms with annotated genes: negative regulation of cell cycle G1/S phase transition (75); positive regulation of cell cycle G1/S phase transition (64); regulation of G1/S transition of mitotic cell cycle (176)
Aspect: biological process
Evidence codes: IDA direct assay; IMP mutant phenotype; IPI physical interaction; TAS traceable author statement

Genes annotated directly (10):
- MLF1 (myeloid leukemia factor 1): acts upstream of negative effect, IPI with COPS3 PMID:15861129
- ATP2B4 (ATPase plasma membrane Ca2+ transporting 4): involved in, IMP PMID:24448801
- TAF1 (TATA-box binding protein associated factor 1): involved in, TAS PMID:12498690
- CDKN1A (cyclin dependent kinase inhibitor 1A): involved in, IMP PMID:23213251
- CDKN1B (cyclin dependent kinase inhibitor 1B): involved in, IMP PMID:8033212
- RASSF1 (Ras association domain family member 1): acts upstream of negative effect, IMP PMID:12024041
- MN1 (MN1 proto-oncogene, transcriptional regulator): involved in, IDA PMID:15890672
- TCIM (transcriptional and immune response regulator): involved in, IDA PMID:18959821
- TRIM39 (tripartite motif containing 39): involved in, IMP PMID:23213251
- FBXW7 (F-box and WD repeat domain containing 7): involved in, TAS PMID:12628165

Further genes annotated to more specific terms (194):
ACTB, ACTL6A, ACTL6B, ACVR1, ADAM17, ADAMTS1, AIF1, AKT1, AMBRA1, ANKRD17, APBB1, APC, APPL1, APPL2, ARID1A, ARID1B, ARID2, BCL7A, BCL7B, BCL7C, BRD7, CACNB4, CCL2, CCND1, CCND2,
CCND3, CCNE1, CCNE2, CCNH, CDC6, CDC73, CDK10, CDK2, CDK2AP2, CDK7, CDKN1C, CDKN2A, CDKN2B, CDKN2C, CDKN2D, CPAP, CPSF3, CRLF3, CYP1A1, DACT1, DCUN1D3, DDR2, DDRGK1, DDX3X, DGKZ,
DLG1, DPF1, DPF2, DPF3, E2F1, E2F7, EGFR, EIF4G1, EZH2, FAM107A, FBXO31, FGF10, FHL1, GFI1B, GLI1, GPNMB, GPR15LG, ID2, INHBA, INO80, JADE1, KANK2, KCNA5, KIF14, KLF11,
KLF4, KMT2E, LSM10, LSM11, MBLAC1, MIR10A, MIR133A1, MIR133B, MIR137, MIR15A, MIR15B, MIR16-1, MIR193A, MIR208A, MIR214, MIR221, MIR222, MIR26A1, MIR29A, MIR29B1, MIR29C, MIR30C2, MIR362, MIR372, MIR451A,
MIR495, MIR503, MIR515-1, MIR519D, MIR520A, MIR520H, MIR638, MIR873, MIR892B, MNAT1, MTBP, MUC1, MYO16, NANOGP8, PAF1, PAGR1, PBRM1, PHF10, PIM1, PKD1, PKD2, PKP3, PLCB1, PLCG2, PLK3,
PLK5, PPP2CA, PRKDC, PRMT2, PSMA1, PSMA2, PSMA3, PSMA4, PSMA5, PSMA6, PSMA7, PSMB1, PSMB2, PSMB3, PSMB4, PSMB5, PSMB6, PSMB7, PSME1, PSME2, PSME3, PTEN, PTENP1-AS, PTPN6, RB1,
RBL1, RBL2, RDX, RFWD3, RGCC, RPA2, RPS27L, RPTOR, RRM1, RRM2, SACK1D, SASS6, SDE2, SLFN11, SMARCA2, SMARCA4, SMARCB1, SMARCC1, SMARCC2, SMARCD1, SMARCD2, SMARCD3, SMARCE1, SOX2, STIL,
STOX1, STXBP4, SUSD2, TBX2, TCF3, TERT, TFDP1, TFDP3, TM4SF5, TMEM14B, TMSB4X, TP53, TP63, TRIAP1, UBE2E2, WAC, WEE1, ZC3H12D, ZNF655
